Organism: Macaca mulatta
Source: Gene Ontology annotations
Aspect: molecular function
Evidence codes: IEA electronic annotation

Genes annotated directly (1):
- SQOR: enables, IEA

GO term: glutathione-dependent sulfide quinone oxidoreductase activity
Catalysis of the reaction: a quinone + glutathione + H+ + hydrogen sulfide = a quinol + S-sulfanylglutathione.
Identifier: GO:0106436
Parent terms: is a oxidoreductase activity, acting on a sulfur group of donors, quinone or similar compound as acceptor
